GO term: tricarboxylic acid cycle
Species: Danio rerio
Database: Gene Ontology annotations
Description: A nearly universal metabolic pathway in which the acetyl group of acetyl coenzyme A is effectively oxidized to two CO2 and four pairs of electrons are transferred to coenzymes. The acetyl group combines with oxaloacetate to form citrate, which undergoes successive transformations to isocitrate, 2-oxoglutarate, succinyl-CoA, succinate, fumarate, malate, and oxaloacetate again, thus completing the cycle. In eukaryotes the tricarboxylic acid is confined to the mitochondria. See also glyoxylate cycle.
Identifier: GO:0006099
Synonyms: citric acid cycle; Krebs cycle; oxidative TCA cycle; TCA cycle
Parent terms: is a primary metabolic process; part of aerobic respiration
Aspect: biological process
Evidence codes: IBA biological aspect of ancestor; IDA direct assay; IEA electronic annotation

Genes annotated directly (5):
- fh (fumarate hydratase): involved in, IEA; IBA
- sdhda (succinate dehydrogenase complex, subunit D, integral membrane protein a): involved in, IBA; IEA
- cs (citrate synthase): involved in, IEA; IBA
- idh3g (isocitrate dehydrogenase (NAD(+)) 3 non-catalytic subunit gamma): involved in, IEA; IBA
- sdhdb (succinate dehydrogenase complex, subunit D, integral membrane protein b): involved in, IBA; IEA

Genes annotated directly: involved in, IEA (4):
- sdha (succinate dehydrogenase complex, subunit A, flavoprotein (Fp))
- sdhb (succinate dehydrogenase complex, subunit B, iron sulfur (Ip))
- sdhc (succinate dehydrogenase complex, subunit C, integral membrane protein)
- suclg2 (succinate-CoA ligase GDP-forming subunit beta)

Genes annotated directly: involved in, IBA (5):
- mdh1aa (malate dehydrogenase 1Aa, NAD (soluble))
- mdh1b (malate dehydrogenase 1B, NAD (soluble))
- ogdhb (oxoglutarate dehydrogenase b)
- ogdhl (oxoglutarate dehydrogenase L)
- sdhaf2 (succinate dehydrogenase complex assembly factor 2)

Shown not to apply (1):
- ugl (ureidoglycolate lyase): involved in, IDA PMID:37043529
